# reticular dysgenesis

Organism: Xenopus tropicalis
Source: Alliance of Genome Resources disease annotations
Evidence codes: IEA electronic annotation

A severe combined immunodeficiency that is the most severe form of SCID and has material basis in mutations in the gene encoding mitochondrial adenylate kinase 2. It is characterized by congenital agranulocytosis, lymphopenia, and lymphoid and thymic hypoplasia with absent cellular and humoral immunity functions.

Associated genes (1):
- ak2 (adenylate kinase 2): implicated via orthology, IEA based on AK2 (Hsa), ak2 (Dre)

Identifier: DOID:0060020
Synonyms: aleukocytosis; congenital aleukia; De Vaal disease; DeVaal disease; Hematopoietic Hypoplasia, Generalized; immunoerythromyeloid hypoplasia
Parent terms: is a autosomal recessive disease; is a leukopenia; is a severe combined immunodeficiency
